# progressive familial intrahepatic cholestasis

Organism: Drosophila melanogaster
Source: Alliance of Genome Resources disease annotations
Evidence codes: IEA electronic annotation

An intrahepatic cholestasis characterized by early onset of chronic unremitting cholestasis of hepatocellular origin that progresses to hepatic fibrosis, cirrhosis, and end-stage liver disease before adulthood.

Associated genes (8):
- CG15602 (uncharacterized protein): implicated via orthology, IEA based on ZFYVE19 (Hsa)
- CG33298 (uncharacterized protein): implicated via orthology, IEA based on DNF2 (Sce)
- CG6836 (uncharacterized protein): implicated via orthology, IEA based on SLC51A (Hsa)
- didum (dilute class unconventional myosin): implicated via orthology, IEA based on MYO5B (Hsa)
- ec (echinus): implicated via orthology, IEA based on USP53 (Hsa)
- Klp54D (Kinesin-like protein at 54D): implicated via orthology, IEA based on KIF12 (Hsa)
- Sema2a (Semaphorin 2a): implicated via orthology, IEA based on SEMA7A (Hsa)
- Vps33B (Vacuolar protein sorting 33B): implicated via orthology, IEA based on VPS33B (Hsa)

Further genes annotated to more specific terms (6):
- ATP8B (ATPase 8B)
- CG10226 (uncharacterized protein)
- Mdr49 (Multi drug resistance 49)
- Mdr50 (Multi drug resistance 50)
- Mdr65 (Multi drug resistance 65)
- pyd (polychaetoid)

Identifier: DOID:0070221
Synonyms: PFIC
Parent terms: is a intrahepatic cholestasis; is a genetic disease
Child terms with annotated genes: progressive familial intrahepatic cholestasis 2 (1); progressive familial intrahepatic cholestasis 3 (4); progressive familial intrahepatic cholestasis 4 (1); progressive familial intrahepatic cholestasis 1 (1)
